# coelomocyte (part 1 of 2)

Organism: Caenorhabditis elegans
Source: WormBase anatomy annotations

A free-floating spherical cell lying in the pseudocoelomic cavity of larvae and adult C. elegans which can endocytose many compounds, possibly for immune surveillance.  There are six coelomocytes in adult hermaphrodites, and they display prominent cytoplasmic inclusions and vacuoles.

Genes expressed here (154):
- daf-28: WBPaper00005807; WBPaper00029101; WBPaper00043885; 2 more
- gly-18: WBPaper00005030 | enriched, WBPaper00037950; WBPaper00061340; WBPaper00065841
- crb-3: WBPaper00046449 | enriched, WBPaper00037950; WBPaper00061340
- exl-1: WBPaper00027655
- nhr-133: WBPaper00029055 | enriched, WBPaper00037950
- ceh-5: WBPaper00059932
- ttx-7: WBPaper00028886 | enriched, WBPaper00037950; WBPaper00061340
- hlh-8 (Twist-related protein): WBPaper00003174 | enriched, WBPaper00065841
- aak-2 (5'-AMP-activated protein kinase catalytic subunit alpha-2): WBPaper00032396 | enriched, WBPaper00037950
- timp-1: WBPaper00056623 | enriched, WBPaper00065841
- tap-1: WBPaper00026667 | enriched, WBPaper00037950
- rrc-1: WBPaper00029289
- mca-3: WBPaper00029172
- mtm-9: WBPaper00006306
- lin-25: WBPaper00003330
- rab-6.2: WBPaper00040563
- hst-3.1: WBPaper00041895
- aqp-8: WBPaper00041981 | enriched, WBPaper00037950; WBPaper00061340
- arl-8: WBPaper00036285
- ins-6: WBPaper00045617
- cri-2: WBPaper00056623
- elpc-2: WBPaper00056918
- hlh-29: partial, WBPaper00029063
- mir-53 (ncRNA): WBPaper00032329; WBPaper00036127
- wwp-1: WBPaper00026667
- srj-4: WBPaper00053510
- swm-1: partial, WBPaper00055797
- npr-4: WBPaper00033064
- ari-1.1: WBPaper00027075
- hgrs-1: WBPaper00026641
- snap-29: WBPaper00038394
- srh-269: WBPaper00053510
- sec-10: WBPaper00045906
- lipl-5: WBPaper00057084
- djr-1.2: WBPaper00041086 | enriched, WBPaper00065841
- Y6B3B.1: WBPaper00005281 | enriched, WBPaper00037950; WBPaper00061340; WBPaper00065841
- flp-18: WBPaper00062550
- hmt-1: WBPaper00056729; WBPaper00036020
- emb-9: WBPaper00002813; WBPaper00056581 | enriched, WBPaper00065841
- spon-1: WBPaper00032007
- eat-20: WBPaper00003907 | enriched, WBPaper00061340
- hex-1: WBPaper00030867 | enriched, WBPaper00037950; WBPaper00065841
- snx-1: WBPaper00006525; WBPaper00035216; WBPaper00035888 | enriched, WBPaper00037950; WBPaper00061340
- F59B2.12: WBPaper00002319
- sms-1: WBPaper00050246 | enriched, WBPaper00037950; WBPaper00061340
- rme-8 (J domain-containing protein): WBPaper00004810 | enriched, WBPaper00037950
- catp-6: WBPaper00044313
- ubc-9: WBPaper00045390
- hsp-16.2: WBPaper00001497 | enriched, WBPaper00037950
- ddo-3: WBPaper00055548
- cyk-3 (Ubiquitin carboxyl-terminal hydrolase cyk-3): WBPaper00004933
- galt-1: WBPaper00035404 | enriched, WBPaper00037950; WBPaper00061340; WBPaper00065841
- snx-3: WBPaper00040324 | enriched, WBPaper00037950; WBPaper00061340
- ilys-3: WBPaper00049981
- gbas-1: WBPaper00006194
- abi-1 (SH3 domain-containing protein): WBPaper00032514
- wrk-1: WBPaper00028566; WBPaper00033047 | enriched, WBPaper00037950; WBPaper00065841
- cup-4: WBPaper00065617 | enriched, WBPaper00037950; WBPaper00061340; WBPaper00065841
- ilys-6: WBPaper00049981
- cox-6C: WBPaper00036040
- dig-1: WBPaper00028377 | enriched, WBPaper00037950; WBPaper00061340; WBPaper00065841
- add-1: WBPaper00040733 | enriched, WBPaper00061340
- nas-28: WBPaper00035910
- lin-39: WBPaper00032330
- rabx-5: WBPaper00060348
- str-250: uncertain, WBPaper00053510
- nlp-12: WBPaper00031602; WBPaper00058871
- C29H12.2: WBPaper00006525 | enriched, WBPaper00061340
- unc-11: WBPaper00003600; WBPaper00048469; WBPaper00061367 | enriched, WBPaper00037950
- agef-1: WBPaper00040913
- unc-122: WBPaper00006525; WBPaper00006427 | enriched, WBPaper00037950; WBPaper00061340; WBPaper00065841
- nhr-22: WBPaper00006194
- coq-8: WBPaper00027036 | enriched, WBPaper00037950
- che-3: enriched, WBPaper00037950; WBPaper00065841 | uncertain, WBPaper00004136
- ins-31: WBPaper00050231
- atx-3: WBPaper00029047
- snet-1: WBPaper00037677
- ceh-13: WBPaper00032330
- duxl-1: WBPaper00029055 | enriched, WBPaper00037950
- C33A11.2: WBPaper00044287
- eat-6 (Sodium/potassium-transporting ATPase subunit alpha): WBPaper00031996
- mig-6: WBPaper00006525; WBPaper00033006; WBPaper00037071 | enriched, WBPaper00037950; WBPaper00061340; WBPaper00065841
- rpm-1: WBPaper00004147
- vps-18: WBPaper00032272
- cup-5: WBPaper00004655
- vps-52: WBPaper00006525; WBPaper00038455
- num-1: WBPaper00031894
- Y116A8C.3: WBPaper00006525 | enriched, WBPaper00037950; WBPaper00061340; WBPaper00065841
- dyn-1: WBPaper00003275 | enriched, WBPaper00061340
- vps-33.1: WBPaper00050040 | enriched, WBPaper00037950
- hut-1: WBPaper00032977
- alr-1: partial, WBPaper00026656 | uncertain, WBPaper00029055
- unc-108: WBPaper00031498; WBPaper00048469
- pgrn-1: WBPaper00038205
- pyp-1: WBPaper00031169
- sqv-1: WBPaper00005540
- mps-2: enriched, WBPaper00065841 | uncertain, WBPaper00060702
- nlp-40: WBPaper00042242
- rsd-3: WBPaper00006323; WBPaper00049720
- mir-52: WBPaper00036127
- let-2: WBPaper00002813 | enriched, WBPaper00065841
- lect-2: WBPaper00050252
- amph-1: WBPaper00035466
- oga-1: WBPaper00036418
- endu-2: WBPaper00061106
- inx-3: WBPaper00005835
- pcs-1: WBPaper00036020
- abtm-1: WBPaper00038292
- mai-1: WBPaper00052941
- hsp-16.1: WBPaper00001497
- R53.5: WBPaper00006525 | enriched, WBPaper00037950
- unc-62: partial, WBPaper00035102
- ZC506.1: WBPaper00062528
- srh-193: uncertain, WBPaper00053510
- vps-35: WBPaper00027192 | enriched, WBPaper00037950
- osm-11: WBPaper00038400
- vps-45: WBPaper00029049 | enriched, WBPaper00037950
- pezo-1: WBPaper00062168
- mtm-1: WBPaper00035284; WBPaper00038317
- mtm-6: WBPaper00006306
- rab-10: WBPaper00027018
- W02B3.4: WBPaper00006525 | enriched, WBPaper00037950; WBPaper00061340; WBPaper00065841
- hsp-16.48: WBPaper00001497
- hsp-16.41: WBPaper00001497 | enriched, WBPaper00037950
- T10B11.6: WBPaper00006525; WBPaper00038444
- rig-3: WBPaper00039868
- rgl-1: WBPaper00006525 | enriched, WBPaper00037950
- lury-1: WBPaper00052980
- exoc-7: WBPaper00040841 | enriched, WBPaper00037950
- drr-2: WBPaper00036246
- daf-7: WBPaper00048391; WBPaper00050499
- lmp-1: WBPaper00006472 | enriched, WBPaper00037950; WBPaper00061340
- unc-39: partial, WBPaper00024327
- daf-2: WBPaper00059335
- rme-1: WBPaper00004718
- F49C12.11: WBPaper00036040
- madd-4: WBPaper00065118
- unc-53: WBPaper00032514
- rme-6 (Receptor-mediated endocytosis protein 6): WBPaper00025193 | enriched, WBPaper00037950
- gop-1: WBPaper00051130
- gana-1: WBPaper00024995
- cpx-2: WBPaper00037990 | enriched, WBPaper00037950
- mrpl-28: uncertain, WBPaper00036040
- epn-1: WBPaper00043929
- ten-1: WBPaper00025239 | enriched, WBPaper00065841
- hsp-3: WBPaper00006525 | enriched, WBPaper00061340
- chc-1: WBPaper00004538 | enriched, WBPaper00061340
- scm-1: WBPaper00027627 | enriched, WBPaper00061340
- F26C11.3: WBPaper00035424
- gsr-1: WBPaper00049591
- F10G2.1: WBPaper00024994
- crt-1: WBPaper00004880; WBPaper00030877 | enriched, WBPaper00061340
- pals-26: WBPaper00006525 | enriched, WBPaper00065841
- ehs-1 (Eps15 (endocytosis protein) Homologous Sequence): WBPaper00048469 | enriched, WBPaper00037950

Genes expressed here: WBPaper00006525 (19):
- cfim-2 (Cleavage and polyadenylation specificity factor subunit 6;RRM domain-containing protein)
- dhhc-4 (DHHC-types zinc finger protein;Palmitoyltransferase;Zinc finger DHHC domain-containing protein 4)
- dis-3 (putative exosome complex exonuclease RRP44)
- F33H2.3 (Acidic leucine-rich nuclear phosphoprotein 32-related protein 1)
- F53B1.2 (Sphingomyelin synthase-related 1)
- hat-1 (Histone acetyltransferase type B catalytic subunit)
- let-92 (Serine/threonine-protein phosphatase 2A catalytic subunit)
- maea-1 (E3 ubiquitin-protein transferase MAEA)
- mrpl-38 (Large ribosomal subunit protein mL38)
- nnt-1 (NAD(P) transhydrogenase, mitochondrial)
- pdi-6 (Protein disulfide-isomerase A6 homolog)
- rpl-12 (Large ribosomal subunit protein uL11)
- rpl-34 (Large ribosomal subunit protein eL34)
- sel-9 (Suppressor/enhancer of lin-12 protein 9)
- snr-1 (Small nuclear ribonucleoprotein Sm D3)
- sym-4 (WD repeat-containing protein 44)
- ttc-7 (TPR_REGION domain-containing protein;Tetratricopeptide repeat protein 7 N-terminal domain-containing protein)
- vps-32.1 (Charged multivesicular body protein 4b)
- Y41D4A.4 (Transmembrane 9 superfamily member)

Genes expressed here: WBPaper00032329 (4):
- let-7 (ncRNA)
- lin-4 (ncRNA)
- mir-51 (ncRNA)
- mir-71 (ncRNA)

Genes expressed here: WBPaper00029055 (12):
- sea-1 (T-box transcription factor 18)
- ceh-88 (Homeobox domain-containing protein)
- hmg-4 (FACT complex subunit SSRP1-A)
- T06G6.5 (C2H2-type domain-containing protein)
- dmd-9 (DM domain-containing protein)
- nhr-178 (Nuclear Hormone Receptor family)
- moe-3 (CCCH-type zinc finger protein moe-3)
- ceh-49 (One cut domain family member)
- sta-1 (Signal transducer and activator of transcription 1)
- F54F2.9 (DnaJ homolog subfamily C member 1)
- php-3 (Homeobox protein php-3)
- let-607 (CREB-H transcription factor homolog let-607)

Genes expressed here: WBPaper00042184 (18):
- ins-1 (Insulin-like peptide INSL5)
- ins-10 (INSulin related)
- ins-11 (B-chain-like peptide)
- ins-15 (INSulin related)
- ins-17 (Insulin-like peptide 17)
- ins-18 (INSulin related)
- ins-26 (INSulin related)
- ins-28 (INSulin related)
- ins-29 (INSulin related)
- ins-3 (putative insulin-like peptide beta-type 3)
- ins-34 (INSulin related)
- ins-36 (INSulin related)
- ins-38 (pseudo)
- ins-4 (putative insulin-like peptide beta-type 1)
- ins-5 (Putative insulin-like peptide beta-type 6)
- ins-7 (Insulin-like peptide 7;putative insulin-like peptide beta-type 4)
- ins-8 (INSulin related)
- ins-9 (INSulin related)

Genes expressed here: WBPaper00048469 (6):
- syd-2 (Liprin-alpha)
- tbb-1 (Tubulin beta chain)
- snb-1 (Synaptobrevin-1)
- ben-1 (Tubulin beta chain)
- unc-57 (Endophilin-A homolog)
- unc-64 (Syntaxin-1A homolog)

Genes expressed here: enriched, WBPaper00037950; WBPaper00065841 (47):
- aak-1 (5'-AMP-activated protein kinase catalytic subunit alpha-1)
- acr-9 (AcetylCholine Receptor)
- aman-1 (Alpha-mannosidase)
- B0205.14 (CX domain-containing protein)
- B0393.7 (EGF-like domain-containing protein)
- C05G5.1 (MFS domain-containing protein)
- C09E8.1 (Sodium-and chloride-dependent glycine transporter 2)
- C25H3.10 (F-box domain-containing protein)
- C29F9.6 (histone acetyltransferase)
- C49F5.8 (MSP domain-containing protein)
- cyp-33C3 (CYtochrome P450 family)
- EEED8.12 (Putative RNA-binding protein EEED8.12)
- F10D2.10 (Hydrolase_4 domain-containing protein)
- F19C6.4 (Peptidase_M13 domain-containing protein;Peptidase_M13_N domain-containing protein)
- F25B4.8 (CENP-V/GFA domain-containing protein)
- F35E12.10 (CUB-like domain-containing protein)
- F55C5.2 (pseudo)
- F56D5.6 (Dentin sialophosphoprotein-like;FK506-binding protein 5-like;Protein hokC)
- frpr-21 (G-protein coupled receptors family 1 profile domain-containing protein)
- K07D4.5 (S-protein homolog)
- lbp-1 (Fatty acid-binding protein homolog 1)
- lbp-2 (Fatty acid-binding protein homolog 2)
- lbp-7 (Fatty acid-binding protein homolog 7)
- lec-6 (Galectin)
- M01G12.9 (Decapping nuclease)
- neg-1 (Negative Effect on Gut development)
- nhr-54 (Nuclear hormone receptor family member nhr-54)
- pals-27 (Protein containing ALS2cr12 (ALS2CR12) signature)
- pals-34 (Protein containing ALS2cr12 (ALS2CR12) signature)
- phy-2 (Prolyl 4-hydroxylase subunit alpha-2)
- pks-1 (Fatty acid synthase)
- pqn-52 (DUF1080 domain-containing protein)
- ptr-24 (SSD domain-containing protein)
- R09H10.5 (EGF-like domain-containing protein)
- rga-2 (Rho GTPase-activating protein 20)
- sdz-35 (BTB domain-containing protein)
- sqv-4 (UDP-glucose 6-dehydrogenase)
- srg-51 (Serpentine receptor class gamma)
- T02C5.1 (TNFR-Cys domain-containing protein)
- T05H4.15 (F-box associated domain-containing protein;FBA_2 domain-containing protein)
- T10H10.2 (Sulfhydryl oxidase)
- twk-9 (Potassium channel domain-containing protein;TWiK family of potassium channels protein 9)
- ugt-24 (UDP-glucuronosyltransferase)
- Y2H9A.4 (uncharacterized protein)
- Y6E2A.4 (SUN domain-containing protein)
- ZC21.6 (uncharacterized protein)
- zip-8 (bZIP transcription factor 8)

Genes expressed here: enriched, WBPaper00037950 (520):
aakg-4, abts-4, acdh-9, acer-1, acr-23, acs-25, aip-1, algn-6, aly-1, aman-2, aqp-11, ard-1, argk-1, arrd-18, atg-16.2, B0041.1, B0228.7, B0284.3, B0303.4, B0507.7, bath-13, bath-42, bckd-1A, bec-1, best-15,
bltp-3B, bre-2, C01B10.9, C02B8.1, C04A11.1, C04E7.3, C05C10.3, C05C8.1, C05G5.3, C06A6.4, C06B3.6, C08F11.7, C08G5.7, C09B7.2, C14H10.3, C15B12.3, C16A11.3, C16A11.4, C16A3.6, C16D2.1, C18D11.6, C18H7.1, C23G10.7, C26B2.2, C29G2.2,
C30B5.6, C31E10.6, C32F10.8, C33C12.7, C33D9.9, C35B8.3, C35D10.3, C36C5.12, C36C5.14, C36C5.15, C39B10.4, C40C9.3, C41D11.3, C47D12.5, C47E8.11, C49A9.10, C49G7.12, C53B4.2, C55A6.10, calm-1, ccm-2, cebp-1, ceh-33, ceh-90, cerk-1,
cest-35.1, cex-1, cgt-1, clc-3, clec-118, clec-52, cnnm-3, col-101, col-133, col-137, col-162, col-176, coq-4, cpi-1, cpr-2, cpr-4, cpt-5, ctnb-1, cup-15, cyn-16, cyp-13A1, cyp-34A8, D2023.4, D2096.12, D2096.7,
daf-16, daf-4, dbt-1, dct-1, ddn-1, decr-1.1, dhs-19, dhs-30, dmd-10, dnj-17, dod-3, dsl-4, dxbp-1, efa-6, egl-4, egl-8, ensh-1, ethe-1, exh-1, eya-1, F07A5.4, F07E5.4, F08G12.3, F11C3.1, F13H8.1,
F13H8.11, F14B4.1, F15D4.5, F15D4.6, F15G9.1, F16B12.4, F16F9.1, F18H3.4, F19B10.4, F19B2.7, F19G12.3, F20C5.6, F21D9.3, F21H7.2, F22B7.9, F23A7.3, F23B2.7, F25D1.5, F25E5.2, F26A3.1, F26A3.4, F26D11.13, F26F4.6, F26F4.8, F28C1.3,
F28C10.1, F28H7.2, F31A3.3, F31E9.3, F33D4.4, F35H12.5, F36A2.9, F36A4.2, F39F10.4, F40A3.3, F41H10.4, F42A9.8, F42C5.4, F42D1.4, F43C1.7, F43G9.4, F44F1.6, F45E1.4, F46G11.4, F47B10.6, F47B8.8, F48G7.4, F49B2.6, F49H12.2, F52E10.4,
F52H2.1, F53A2.9, F53B1.8, F53F1.6, F53G12.8, F53H2.3, F54C9.9, F54H12.8, F55A11.6, F55A3.6, F55H12.2, F56F10.2, F57C2.5, F57G12.1, F57G8.7, F58E2.2, F58E2.3, F59A7.7, F59B10.5, F59B10.6, F59C12.3, fat-2, fat-3, fbxa-155, fbxa-3,
fbxa-37, fbxa-65, fbxa-80, fbxl-4, fhip-1, fipr-14, fipr-15, flp-13, fmo-5, frg-1, frpr-15, frpr-7, fum-1, fut-8, gap-3, gbh-2, gcc-1, gcc-2, gdh-1, gei-1, glb-33, glct-6, gln-3, gly-20, gly-5,
gnrr-3, gnrr-6, gnrr-7, gob-1, golg-4, gpx-6, gst-19, gst-24, gst-4, gstk-2, gur-3, H03E18.2, H05C05.2, H06I04.3, H09F14.1, H14A12.3, H37A05.4, haps-1, hars-1, hda-4, hda-6, hex-4, hphd-1, hxk-2, ina-1,
ipla-1, ipla-7, irg-2, ivd-1, K01A2.10, K01D12.1, K02E7.12, K03D3.2, K05C4.8, K05F6.10, K07G6.1, K07H8.12, K08B4.7, K09C4.10, K09F6.10, K09F6.9, K11H3.3, klu-2, laat-1, lact-4, lec-12, let-19, lgc-1, lido-10, lido-11,
lido-9, lmd-1, lmd-3, lpd-2, lpd-3, lron-7, lst-4, M01F1.4, M01G12.14, M01G12.7, M01H9.3, M02D8.2, M02E1.1, M03B6.5, M162.5, M163.1, M60.7, M7.8, mak-2, mans-3, math-34, mboa-3, mboa-7, mca-1, mccc-1,
mct-6, mdt-27, mek-1, mes-1, metl-6, mfsd-8.3, mig-22, mig-23, mig-39, mmcm-1, mop-25.1, mpk-1, mpst-7, mrp-1, mtk-1, mtl-1, nca-2, ndx-7, nep-23, nfx-1, ngp-1, nhr-10, nhr-123, nhr-132, nhr-136,
nhr-138, nhr-170, nhr-19, nhr-212, nhr-231, nhr-286, nhr-34, nhr-57, nhr-64, nhr-98, nhx-8, nlp-4, nmad-1, nobh-1, nonu-1, nosr-1, npr-19, nrfl-1, nspd-1, nssp-12, nssp-23, nucb-1, nyn-3, pals-32, pde-3,
pign-1, pipp-4P, plc-4, plpp-1.3, pnk-4, pot-3, prmt-5, ptc-2, pyk-2, R02F11.3, R02F2.1, R03H10.1, R03H10.5, R03H10.6, R05H10.1, R05H11.1, R07B7.9, R09H10.7, R09H3.3, R10E12.2, R11A8.1, R12B2.6, ran-2, ras-1, rgef-1,
ril-2, rpi-1, rrf-2, rsd-2, rtkn-1, saeg-1, sand-1, sap-140, sbds-1, sbp-1, sbsp-1, scpl-1, sdha-1, sec-3, sec-62, sec-8, set-2, shw-3, sike-1, sir-2.2, sir-2.3, skih-2, slc-25A42, slc-36.1, slc-46A,
slt-1, sluh-7, snt-1, snx-6, sorf-2, sos-1, spe-39, spp-15, sqrd-1, srdf-2.2, srfb-1, srh-210, srlf-12, srlf-26, srsx-18, srt-30, ssp-35, sto-6, str-225, suco-1, swt-1, syf-1, T04C12.7, T05H10.1, T08D10.3

Identifier: WBbt:0005751
Parent terms: is a Cell; part of coelomic system
Child terms with annotated genes: ccPR (165); ccPL (166); ccAR (165); ccAL (166); ccD (165); ccDR (169); ccDL (169)
